microRNA set: MBD3
Species: Homo sapiens
Database: miEAA, NPInter precursor

microRNAs (4):
hsa-mir-98, hsa-mir-99a, hsa-mir-99b, hsa-mir-196a-2
